Organism: Homo sapiens
Source: ChEA3 tissue library, liver
Content: genes co-expressed with the factor in samples of this tissue

Co-expressed genes (300):
ZBTB8B, ZNF713, SAG, DRAXIN, ZNF99, RBM22P2, PDZD7, ZNF101, RBFOX3, AC073065.3, TNFRSF13C, RP11-124D2.7, NANOG, NPFFR1, ZNF506, ZBTB8A, CDKAL1, CHST6, ZNF26, NOTO, MORN3, ZNF527, ZNF70, ASB18, ZNF100,
DMC1, ZNF257, RP11-111M22.2, ZNF382, ZNF426, PAX5, RP11-307A17.2, ZNF726, MRPS17P1, LRRC57, TMEM236, ZNF8, KB-1980E6.2, ZBTB3, PCDHA9, CEP135, RP11-489M13.1, CHST12, CRLF3, AC110926.4, CTD-2521M24.4, RPS6KA5, HINFP, FANCD2, ZNF347,
PABIR3, SLC26A4, TCEANC2, MRPL42, KAT7, ZNF551, AC005176.2, ZNF850, ZNF829, SLC52A1, PCDH11X, ZNF556, CEP152, RP11-229P13.2, ZNF430, PIAS2, LINC02210, SCRG1, AICDA, CCNB3P1, GRM7, AC009967.3, IZUMO1, BCL11A, AC010287.1,
SLC36A2, ZNF283, SSBP2, CEP83, H2AC10P, AC013474.4, RP11-804M7.1, CCNDBP1, EXOSC6, ICA1L, RPL21P135, MEIOC, ZNF835, GMEB1, PLA2G2C, MMS22L, ATP1A4, DISP2, SENP5, ZNF333, RP11-586D19.1, AC083899.1, RAD51C, HNRNPA1P54, AP006285.1,
AP006285.2, RP4-701O16.5, RPS20P22, PIGX, CNR2, RP11-648O15.1, ZNF268, PCLAF, C9orf85, ZNF724, AP004290.1, C2orf81, RNF222, ZNF793, SUZ12P1, SLC24A4, TERB1, IZUMO2, WDR31, ZBTB25, WDR17, CFAP97D1, RP11-386I23.1, TRIM59, RP11-503N18.5,
TMEM68, DLEU1, CYP4F8, ZNF273, CRB1, CFAP251, PAN3, ZNF431, SLC35E3, RP11-483G21.3, CCR4, KIAA1210, ZNF595, CD47, P2RX5-TAX1BP3, ATAD5, SMAD2, GLRA3, ZNF665, FIRRM, LCTL, BCAS4, GDPGP1, ZNF554, LRRD1,
SLIRP-OT1, CENPL, MYT1L, PCDHB1, HMGB1P39, CCDC27, RP11-270M14.1, METTL2B, AC010886.2, CTC-479C5.12, TDRD12, CTRC, KHDC1, RP11-617J18.1, RP11-117N2.2, ACOT11, NOS2P3, VDAC1P7, RP11-313J2.1, GPALPP1, USP8, KCNQ5, ZDHHC15, RPSAP36, EIF4E,
GOLGA6L22, HAUS3, ODCP, RP11-809N15.3, ELOCP33, ZNF285, TNRC6B, AC074019.2, SLC60A2, SLC25A48, LRRC74B, EGFEM1P, AC016712.1, CRX, OR7D2, KCNA7, ATP6V0A2, RNFT2, ZNF766, ZNF843, POU5F1B, ZNF483, TMEM266, CCDC157, ZC3H12D,
ZNF98, RPS6P20, LRRC37A, CDCA7, ZIM3, ZNF716, OPRD1, C1orf167, CFAP107, AC111200.2, DDX25, TIMM50, DCLRE1C, SFR1, SLC12A6, H3C9P, SFI1, GPR12, RP11-1348G14.1, AFG2A, LA16C-431H6.6, ANKRD62, CEP76, ZNF738, TRDMT1,
MTBP, RP11-346C16.1, PPP5D1P, PPIL6, MTND4P30, GNPTAB, LRTOMT, TLL2, SAMD13, DUSP28, RP11-15G8.1, FBXO48, MED15P9, CTB-167G5.6, DPPA4, NOS1, PSPN, CIMIP5, DR1, FEM1A, RSRC1, PCBD2, TESPA1, TCF23, NEK5,
ZEB2, CERKL, CMB9-22P13.1, THUMPD1, EIF3EP2, FAM234B, STARD9, ZNF620, CHCHD4P5, RP11-339B9.1, ZNF681, SETP11, LLNLF-187D8.1, KCTD19, MORF4L1P1, LETM2, MS4A10, AL354828.1, ATG10, ZNF891, TBC1D27P, MOBP, ZFP82, RP1-34L19.1, FKBP9P1,
NME7, COA1, DAAM1, RP11-310N16.1, STPG1, VRK3, HELB, METTL2A, C8orf34, GSTCD, ZNF546, RP11-570L14.1, MYL10, ZNF791, SMG1P5, ACTG1P14, AP4S1, TRIM13, TSPAN10, NIBAN3, ZNF321P, UQCRHL, HAP1, KLLN, MS4A2

Transcription factor: ZNF492 (zinc finger protein 492)
